abnormal anterior visceral endoderm cell migration
Mus musculus, Mouse Genome Informatics, Mammalian Phenotype annotations of single-gene genotypes

any anomaly in the movement of the cells of the extraembryonic tissue that is responsible for the proper orientation of the anterior-posterior axis of the embryo and for appropriate patterning of adjacent embryonic tissue

Identifier: MP:0011255
Synonyms: abnormal AVE cell migration
Parent terms: is a abnormal cell migration; is a abnormal visceral endoderm physiology

Genes whose perturbation gives this phenotype (9):
- Prickle1 (prickle planar cell polarity protein 1): Prickle1<tm1Nue>/Prickle1<tm1Nue> PMID:19706528
- Amot (angiomotin): Amot<tm1Bhr>/Amot<tm1Bhr> PMID:12676095; Amot<tm1Bhr>/Y PMID:12676095
- Arhgef7 (Rho guanine nucleotide exchange factor): Arhgef7<tm1d(EUCOMM)Wtsi>/Arhgef7<tm1d(EUCOMM)Wtsi> PMID:25512563
- Rac1 (Rac family small GTPase 1): Rac1<tm2Tyb>/Rac1<tm2Tyb> PMID:20689803
- Gt(ROSA)26Sor (gene trap ROSA 26, Philippe Soriano): Gt(ROSA)26Sor<tm1.1(Lyn/Celsr1/EGFP)Rodr>/Gt(ROSA)26Sor<tm1.1(Lyn/Celsr1/EGFP)Rodr> PMID:21364967; Gt(ROSA)26Sor<tm1.1(Lyn/Celsr1/EGFP)Rodr>/Gt(ROSA)26Sor<+> PMID:21364967
- Rax (retina and anterior neural fold homeobox): Rax<tm1Mjam>/Rax<tm1Mjam> PMID:9177348
- Gdf3 (growth differentiation factor 3): Gdf3<tm1Mms>/Gdf3<tm1Mms> PMID:16368929; Gdf3<Gt(AD0857)Wtsi>/Gdf3<Gt(AD0857)Wtsi> PMID:17936261
- Foxd3 (forkhead box D3): Foxd3<tm1Lby>/Foxd3<tm1Lby> PMID:12381664
- Nckap1 (NCK-associated protein 1): Nckap1<khlo>/Nckap1<khlo> PMID:16831833; Nckap1<Gt(RRQ139)Byg>/Nckap1<Gt(RRQ139)Byg> PMID:20689803
